Malrotation of kidney
Homo sapiens, DisGeNET, all sources

UMLS: C0238210
Class: Congenital Abnormality

Score 0.1 to 0.3 (6):
- EYA1 (EYA transcriptional coactivator and phosphatase 1)
- SIX1 (SIX homeobox 1)
- FIBP (FGF1 intracellular binding protein)
- SALL4 (spalt like transcription factor 4)
- STRA6 (signaling receptor and transporter of retinol STRA6)
- TRIM8 (tripartite motif containing 8)

Score below 0.1, mostly text-mined (2):
ANOS1, SERPINA4
